autosomal recessive progressive external ophthalmoplegia with mitochondrial DNA deletions 2
Homo sapiens, Alliance of Genome Resources disease annotations

A chronic progressive external ophthalmoplegia characterized by adult onset of progressive external ophthalmoplegia, exercise intolerance, muscle weakness, and signs and symptoms of spinocerebellar ataxia that has material basis in homozygous or compound heterozygous mutation in the RNASEH1 gene on chromosome 2p25.3.

Identifier: DOID:0111515
Synonyms: adult-onset chronic progressive external ophthalmoplegia with mitochondrial myopathy; adult-onset CPEO with mitochondrial myopathy; autosomal recessive progressive external ophthalmoplegia 2; PEOB2; RNASEH1-RELATED CONDITION
Parent terms: is a Progressive External Ophthalmoplegia with Mitochondrial DNA Deletions, Autosomal Recessive
Evidence codes: IAGP association of genotype and phenotype

Associated genes (1):
- RNASEH1 (ribonuclease H1): implicated, IAGP
